Organism: Homo sapiens
Source: Harmonizome dataset GeneRIF Biological Term Annotations
Set type: biological term
Association: gene-biological term associations from literature-supported statements describing functions of genes
Measurement: association by literature curation

Genes (24):
- CCR5 (C-C motif chemokine receptor 5)
- TNFSF11 (TNF superfamily member 11)
- NLRP3 (NLR family pyrin domain containing 3)
- PSTPIP1 (proline-serine-threonine phosphatase interacting protein 1)
- HLA-A (major histocompatibility complex, class I, A)
- MIF (macrophage migration inhibitory factor)
- CTLA4 (cytotoxic T-lymphocyte associated protein 4)
- TIMP1 (TIMP metallopeptidase inhibitor 1)
- ICAM1 (intercellular adhesion molecule 1)
- LGALS3 (galectin 3)
- NOD2 (nucleotide binding oligomerization domain containing 2)
- SLC11A1 (solute carrier family 11 member 1)
- VEGFA (vascular endothelial growth factor A)
- PTPN22 (protein tyrosine phosphatase non-receptor type 22)
- TNFRSF11B (TNF receptor superfamily member 11b)
- IL13 (interleukin 13)
- MMP3 (matrix metallopeptidase 3)
- HLA-DRB1 (major histocompatibility complex, class II, DR beta 1)
- SERPINA12 (serpin family A member 12)
- TRAF4 (TNF receptor associated factor 4)
- MEFV (MEFV innate immunity regulator, pyrin)
- HLA-DRB4 (major histocompatibility complex, class II, DR beta 4)
- TNF (tumor necrosis factor)
- IL18 (interleukin 18)

Gene set: jia
